GO term: oxidoreductase activity, acting on other nitrogenous compounds as donors, with NAD or NADP as acceptor
Species: Gallus gallus
Database: Gene Ontology annotations
Description: Catalysis of an oxidation-reduction (redox) reaction in which a nitrogenous group, excluding NH and NH2 groups, acts as a hydrogen or electron donor and reduces NAD or NADP.
Identifier: GO:0046857
Parent terms: is a oxidoreductase activity, acting on other nitrogenous compounds as donors
Child terms with annotated genes: GMP reductase activity (1)
Aspect: molecular function
Evidence codes: IEA electronic annotation

Genes annotated directly (1):
- ALDH2 (aldehyde dehydrogenase 2 family member): enables, IEA

Further genes annotated to more specific terms (1):
- GMPR2 (guanosine monophosphate reductase 2)
